# PMC6766640 F3

Organism: Homo sapiens
Source: Enrichr library PFOCR Pathways 2023
Set type: genes read from a pathway figure of a published paper
Resource: https://pfocr.wikipathways.org/

Genes (22):
LATS1 CCN2 MYC AMOT AZIN2 AFP AREG RASSF6 SOX2 SMAD3 SMAD2 PPL ID2 TAFAZZIN FGF1 APC PATJ SMAD4 SMAD1 BIRC5 BIRC2 LATS2

Study: PMC6766640
